Transcription factor: NR2E3 (nuclear receptor subfamily 2 group E member 3)
Species: Homo sapiens
Database: TFLink, small-scale evidence

Targets (2):
- RHO (rhodopsin): inferred by curator [TRRUST]; PMID 19898638, 29087512
- ESR1 (estrogen receptor 1): inferred by curator [TRRUST]; PMID 29087512, 22174013
